Transcription factor: ZNF782 (zinc finger protein 782)
Species: Homo sapiens
Database: ChEA3 tissue library, other lower GI
Content: genes co-expressed with the factor in samples of this tissue

Co-expressed genes (300):
TEX35, ATAD2B, BRWD1, RANBP2, KANSL1L, ZNF441, FBXL4, RP11-536C10.3, MON2, DELEC1, GGNBP1, CHD1, ZNF638, ZNF280D, ZNF780A, RICTOR, AC000367.1, MCM9, PUS7L, MED13, TECRL, TRAPPC3L, ZBTB37, ZMYM2, RP11-749H20.3,
PIK3C3, KCNV1, ZNF480, ZNF254, RALGAPA1, MKLN1, HACE1, CYB5R4, ZBTB44, RGPD6, ALG10B, ZNF493, ZNF484, MAP4K3, PHF20L1, RC3H1, TAS2R64P, B4GALNT2, ASB4, TRIM33, USP37, RSPRY1, HECTD1, TPH2, NHLRC2,
ZNF736, PIAS2, EFCAB13, ZNF37A, DIS3, UBR3, N4BP2L2, PGBD2, LECT2, HTRA4, PHC3, CLOCK, ZNF75D, SMG1, ZPBP2, SNX13, RGR, UBE3A, ZDHHC21, ZNF81, PPIP5K2, RP11-453N18.1, USP45, NSD3, ZNF780B,
VPS54, TET2, ANGEL2, RC3H2, ZNF644, FNTA, PTPN4, TPRXL, ERCC6, RBM12B, CAPS2, MARCHF7, ZNF17, PCM1, ATXN7, ARFGEF1, IQCF3, MLH3, ZNF678, DDHD1, CHML, ARIH1, AC073052.1, CLN5, RP1-224A6.8,
RASA1, NCBP1, PDS5A, PCNX4, TENT2, ZNF207, OR11A1, LATS1, ZNF235, SMC6, SMCHD1, MTAP, NUDT13, TRPM7, CFL1P1, ZNF28, CH17-64J14.4, RELCH, UBN2, PRDM5, MAP3K1, SRD5A1, TRIP11, PPM1D, TAS2R14,
CDH12P2, UNC80, DYNAP, MATR3, AC024560.3, WFDC11, TOGARAM1, SCFD1, BRAF, RNF138, UBR1, ARHGEF12, SCAF11, ICE2, SMAD4, CPN2, CACUL1, RAB11FIP1P1, ATR, DNAJB14, RIF1, IGFL4, AKR1B15, CAPN7, ZNF451,
PTBP2, RP11-437B10.1, TAS2R15P, CCDC169, AQR, TPP2, SNX14, ZNF37BP, XPO4, EVI5, MINDY3, AL023806.1, TMC2, FAM185BP, AP002962.1, BRWD3, ATM, RUFY2, VPS13C, DENND4A, ZNF670-ZNF695, ZNF33A, GCSAML, ZNF510, PPP6R3,
SPAG9, USP15, ZBTB11, ZNF141, ZNF776, EPC2, RP11-484L7.2, HERC4, ZNF594, MYO9A, LTN1, DMXL1, LRP6, SP3, ZFYVE16, CYP46A1, ZNF12, ATF2, CPLANE1, ZC3H11A, PFN1P2, KRR1P1, RAD51B, RUFY3, PCF11,
NAA25, WWP1, USP34, MORC3, PTAR1, FCRL5, SMAD2, USP33, SLC35A5, TAS2R30, STAG1, PLEKHA8, RNF217, RB1CC1, ZNF654, ZSCAN30, ZNF721, ZFX, SPATA6, AC002400.1, RP11-9J18.1, CEP43, RAPGEF6, ZNF621, RNF152,
AL596220.1, DICER1, KIAA0825, ZNF587B, HELZ, UBR5, MAP3K2, SENP6, ATOSA, TBL1XR1, DMTF1, AC092881.1, GADL1, UBA6, AKAP11, ZC3H11D, IPO11, NFAT5, CBR4, RP11-157K17.5, NPAP1, MIB1, CLK4, ATF7IP, TMEM106B,
ZNF45, ZNF420, MRPS30, PTPN20, ZZZ3, ZBED6, ZFP28, RASA2, ARID2, KTN1, ZDHHC15, ZNF107, SF3B1, ZNF292, ATP5F1AP10, POTEC, ZNF800, TASOR, DYNC2H1, APLF, ARHGAP5, ZNF148, ZNF841, DOP1A, TRAPPC8,
GPBP1, MFN1, ZNF84, MGA, UHRF2, TRIM23, B3GAT1, PAXBP1, ZNF224, PIK3CA, FER, C9orf72, ZBTB41, PDE6C, RP11-631M21.7, CFAP69, CRYZP1, STAG2, RLIM, CEP192, ZNF519, AFF4, RP1-315G1.1, CEP95, OXR1
